regulation of glutamate receptor signaling pathway
Homo sapiens, Gene Ontology annotations

Any process that modulates the frequency, rate or extent of glutamate receptor signaling pathway.

Identifier: GO:1900449
Synonyms: regulation of glutamate signaling pathway; regulation of glutamate signalling pathway
Parent terms: is a regulation of signal transduction
Regulates: regulates glutamate receptor signaling pathway
Child terms with annotated genes: negative regulation of glutamate receptor signaling pathway (2); positive regulation of glutamate receptor signaling pathway (11)
Aspect: biological process
Evidence codes: IBA biological aspect of ancestor; IEA electronic annotation; IMP mutant phenotype; ISS sequence or structural similarity

Genes annotated directly (3):
- FRRS1L (ferric chelate reductase 1 like): involved in, IMP PMID:27236917; IEA; IBA
- PRNP (prion protein (Kanno blood group)): involved in, ISS (occurs in cerebral cortex neuron); IBA; IEA
- FYN (FYN proto-oncogene, Src family tyrosine kinase): involved in, ISS (occurs in cerebral cortex neuron; has input GRIN2B); IEA

Further genes annotated to more specific terms (11):
- ADRB2 (adrenoceptor beta 2)
- CCL2 (C-C motif chemokine ligand 2)
- CCR2 (C-C motif chemokine receptor 2)
- CX3CL1 (C-X3-C motif chemokine ligand 1)
- EPHB2 (EPH receptor B2)
- FOLH1 (folate hydrolase 1)
- FOLH1B (folate hydrolase 1B (pseudogene))
- IFNG (interferon gamma)
- NECAB2 (N-terminal EF-hand calcium binding protein 2)
- NLGN3 (neuroligin 3)
- SHANK3 (SH3 and multiple ankyrin repeat domains 3)
